muscle cell of abdominal 7 lateral longitudinal muscle 1
Drosophila melanogaster, FlyBase phenotype annotations (phenotypic class, or the anatomical structure affected)

Any muscle cell (FBbt:00005074) that is part of some abdominal 7 lateral longitudinal muscle 1 (FBbt:00058737).

Identifier: FBbt:00000935
Synonyms: A7 LL1 cell
Parent terms: is a muscle cell of A1-7 lateral longitudinal muscle 1; is a abdominal 7 longitudinal muscle cell; part of abdominal 7 lateral longitudinal muscle 1

Genes whose perturbation gives this phenotype (7):
- Egfr (Epidermal growth factor receptor): Egfr<f1> PMID:9570772
- if (inflated): if<B4> PMID:8026331
- insc (inscuteable): insc<3> PMID:9347916
- mys (myospheroid): mys<11> PMID:8026331
- numb (numb): numb<1> PMID:9428422
- rho (rhomboid): rho<5> PMID:2110920
- vn (vein): vn<L6> (precursor) PMID:10349622
